Organism: Homo sapiens
Source: Probes & Drugs

Targets (32):
- ADRA1A (adrenoceptor alpha 1A): biochemical pActivity 5.37
- ATG4B (autophagy related 4B cysteine peptidase): biochemical pActivity 5.07
- PF3D7_1443900: biochemical pActivity 5.97
- NPSR1 (neuropeptide S receptor 1): biochemical pActivity 4.8
- CYP51A1 (cytochrome P450 family 51 subfamily A member 1): cellular pActivity 6.47
- FFP: biochemical pActivity 4.7
- MEN1 (menin 1): biochemical pActivity 5.5
- ABCB11 (ATP binding cassette subfamily B member 11): cellular pActivity 4.57
- PGR (progesterone receptor): biochemical pActivity 4.81
- ALDH1A1 (aldehyde dehydrogenase 1 family member A1): biochemical pActivity 4.85
- HIF1A (hypoxia inducible factor 1 subunit alpha): biochemical pActivity 5.9
- MAOA (monoamine oxidase A): biochemical pActivity 5.1
- CYP17A1 (cytochrome P450 family 17 subfamily A member 1): biochemical pActivity 6.68
- MAPK1 (mitogen-activated protein kinase 1): biochemical pActivity 4.62
- ERG11: inhibitor; drug target
- PTGS1 (prostaglandin-endoperoxide synthase 1): biochemical pActivity 4.62
- KCNH2 (potassium voltage-gated channel subfamily H member 2): biochemical pActivity 5.68
- CNR1 (cannabinoid receptor 1): biochemical pActivity 5.53
- CYP3A4 (cytochrome P450 family 3 subfamily A member 4): biochemical pActivity 6.55
- IDO1 (indoleamine 2,3-dioxygenase 1): biochemical pActivity 4.64
- FBXO3 (F-box protein 3): biochemical pActivity 4.6
- RORC (RAR related orphan receptor C): biochemical pActivity 5.0
- TP53 (tumor protein p53): biochemical pActivity 4.7
- MAPT (microtubule associated protein tau): biochemical pActivity 4.88
- HTR2A (5-hydroxytryptamine receptor 2A): cellular pActivity 4.75
- HPGD (15-hydroxyprostaglandin dehydrogenase): biochemical pActivity 4.55
- USP2 (ubiquitin specific peptidase 2): biochemical pActivity 4.6
- PLA2G1B (phospholipase A2 group IB): biochemical pActivity 5.05
- OPRK1 (opioid receptor kappa 1): biochemical pActivity 6.29
- KMT2A (lysine methyltransferase 2A): biochemical pActivity 5.5
- HSP90AA1 (heat shock protein 90 alpha family class A member 1): biochemical pActivity 5.97
- NR1I2 (nuclear receptor subfamily 1 group I member 2): biochemical pActivity 4.94

Compound: BIFONAZOLE
